CARD8 (Homo sapiens): relations recorded in curated interaction databases

CARD8 interacts with ACTR6 (IntAct/BioGRID) [PMID 26186194, 28514442]; ATXN2 (IntAct/BioGRID) [PMID 26186194, 28514442, 33961781]; BCOR (IntAct/BioGRID) [PMID 26186194, 28514442, 33961781]; BICD2 (BioGRID) [PMID 28718761]; BRCA2 (BioGRID) [PMID 26186194]; C15orf39 (IntAct/BioGRID) [PMID 26186194, 28514442, 33961781]; CARD16 (HPRD) [PMID 11821383]; CARD18 (HPRD) [PMID 11821383]; CARD6 (BioGRID) [PMID 12775719]; CASP1 (BIND/HPRD) [PMID 11821383]; CASP9 (IntAct/HPRD) [PMID 11408476]; CEP192 (IntAct/BioGRID) [PMID 26186194, 28514442, 33961781]; CHD8 (IntAct/BioGRID) [PMID 26186194, 28514442, 33961781]; DMAP1 (BioGRID) [PMID 26186194]; DNAJB4 (BioGRID) [PMID 33961781]; DPH1 (IntAct/BioGRID) [PMID 26186194, 28514442, 33961781]; E2F6 (IntAct/BioGRID) [PMID 26186194, 28514442, 33961781]; ELAVL1 (BioGRID) [PMID 19322201]; FHL2 (IntAct/HPRD) [PMID 12067710]; FLNA (IntAct/BioGRID) [PMID 26186194, 28514442, 33961781]; FLNC (BioGRID) [PMID 26186194]; HDAC3 (IntAct/BioGRID) [PMID 26186194, 28514442, 33961781]; HOXA5 (BioGRID) [PMID 26186194]; HOXD13 (BioGRID) [PMID 26186194]; IKBKG (IntAct/BioGRID/HPRD) [PMID 11551959].
CARD8 interacts with KAT14 (IntAct/BioGRID) [PMID 26186194, 28514442, 33961781]; KAT2A (BioGRID) [PMID 33961781]; LHX6 (IntAct/BioGRID) [PMID 26186194, 28514442, 33961781]; LRCH2 (IntAct/BioGRID) [PMID 28514442, 33961781]; LRIF1 (IntAct/BioGRID) [PMID 26186194, 28514442, 33961781]; MAP3K7 (IntAct/BioGRID) [PMID 26186194, 28514442, 33961781]; MBIP (IntAct/BioGRID) [PMID 26186194, 28514442, 33961781]; MGA (IntAct/BioGRID) [PMID 26186194, 28514442, 33961781]; MTDH (BioGRID) [PMID 22199357]; NFRKB (IntAct/BioGRID) [PMID 26186194, 28514442, 33961781]; NLRP2 (HPRD) [PMID 15030775]; NLRP3 (IntAct/HPRD) [PMID 15030775, 28137891]; NPRL3 (BioGRID) [PMID 26186194]; PCGF6 (IntAct/BioGRID) [PMID 28514442, 33961781]; PEAK1 (IntAct/BioGRID) [PMID 26186194, 28514442, 33961781]; PIPOX (BioGRID) [PMID 33961781]; SALL2 (IntAct/BioGRID) [PMID 26186194, 28514442, 33961781]; SETX (BioGRID) [PMID 26186194]; SFN (IntAct/BioGRID) [PMID 36931259]; SGF29 (IntAct/BioGRID) [PMID 28514442, 33961781]; SRCAP (IntAct/BioGRID) [PMID 26186194, 28514442, 33961781]; TAB1 (IntAct/BioGRID) [PMID 26186194, 28514442]; TAB2 (IntAct/BioGRID) [PMID 26186194, 28514442, 33961781]; TADA2A (IntAct/BioGRID) [PMID 26186194, 28514442, 33961781]; TADA3 (IntAct/BioGRID) [PMID 28514442, 33961781].
CARD8 interacts with USP54 (IntAct/BioGRID) [PMID 26186194, 28514442]; VPS72 (IntAct/BioGRID) [PMID 26186194, 28514442, 33961781]; WDR74 (IntAct/BioGRID) [PMID 26186194, 28514442]; YEATS2 (IntAct/BioGRID) [PMID 26186194, 28514442, 33961781]; ZNF318 (BioGRID) [PMID 26186194]; ZNHIT6 (IntAct/BioGRID) [PMID 26186194, 28514442, 33961781]; ZZZ3 (IntAct/BioGRID) [PMID 26186194, 28514442, 33961781].
CARD8 is in a complex with CASP1 (CORUM) [PMID 15030775]; NLRP2 (CORUM) [PMID 15030775]; NLRP3 (CORUM) [PMID 15030775]; PYCARD (CORUM) [PMID 15030775].